Organism: Rattus norvegicus
Source: Gene Ontology annotations
Aspect: biological process
Evidence codes: ISS sequence or structural similarity

Genes annotated directly (2):
- Cdk1 (cyclin-dependent kinase 1): involved in, ISS
- Cdk10 (cyclin-dependent kinase 10): involved in, ISS

GO term: peptidyl-threonine phosphorylation
The phosphorylation of peptidyl-threonine to form peptidyl-O-phospho-L-threonine.
Identifier: GO:0018107
Parent terms: is a protein phosphorylation
